Mesorhizobium japonicum MAFF 303099: curated Gene Ontology annotations
Source: UniProt-GOA
Evidence codes: EXP inferred from experiment; IDA direct assay; IPI physical interaction; ISS sequence or structural similarity

glycerol metabolic process (biological process, GO:0006071)
- glpK (Glycerol kinase): involved in, ISS

vitamin B6 catabolic process (biological process, GO:0042820)
- mlr6805 (4-pyridoxolactonase): involved in, IDA PMID:16824480
- pldh-t (Pyridoxal 4-dehydrogenase): involved in, IDA PMID:16824480
- mlr6791 (3-hydroxy-2-methylpyridine-4,5-dicarboxylate 4-decarboxylase): involved in, IDA PMID:17973403
- mlr6787 (2-(acetamidomethylene)succinate hydrolase): involved in, IDA PMID:18635903

cytoplasm (cellular component, GO:0005737)
- mll6982 (2-dehydropantoate 2-reductase): located in, ISS
- nadB (L-aspartate oxidase): located in, ISS
- eryH (L-erythrulose-1-phosphate isomerase): located in, ISS

plasma membrane (cellular component, GO:0005886)
- padh1 (4-pyridoxate dehydrogenase): located in, EXP PMID:18216065

2-(acetamidomethylene)succinate hydrolase activity (molecular function, GO:0047411)
- mlr6787: enables, IDA PMID:18476725; enables, IDA PMID:18635903

2-dehydropantoate 2-reductase activity (molecular function, GO:0008677)
- mll6982: enables, ISS

3-hydroxy-2-methylpyridine-4,5-dicarboxylate 4-decarboxylase activity (molecular function, GO:0047431)
- mlr6791: enables, IDA PMID:17973403

4-pyridoxolactonase activity (molecular function, GO:0047585)
- mlr6805: enables, EXP PMID:16226926; enables, IDA PMID:16824480

L-aspartate oxidase activity (molecular function, GO:0008734)
- nadB: enables, ISS

glycerol kinase activity (molecular function, GO:0004370)
- glpK: enables, ISS

identical protein binding (molecular function, GO:0042802)
- mll3241 (Cyclic nucleotide-gated potassium channel mll3241): enables, IPI with UniProtKB:Q98GN8 PMID:17850745; enables, IPI with UniProtKB:Q98GN8 PMID:18216238

manganese ion binding (molecular function, GO:0030145)
- mlr6791: enables, IDA PMID:17973403

protein homodimerization activity (molecular function, GO:0042803)
- mlr6787: enables, IDA PMID:18635903

pyridoxal 4-dehydrogenase activity (molecular function, GO:0050235)
- pldh-t: enables, IDA PMID:16824480

pyridoxal phosphate binding (molecular function, GO:0030170)
- ppaT (Pyridoxamine--pyruvate transaminase): enables, IDA PMID:16545075

pyridoxamine:pyruvate transaminase activity (molecular function, GO:0047300)
- ppaT: enables, EXP PMID:16545075

transaminase activity (molecular function, GO:0008483)
- ppaT: enables, IDA PMID:16545075
